microRNA set: GO0070852 cell body fiber
Species: Homo sapiens
Database: miEAA, miRWalk GO mature

microRNAs (10):
- hsa-let-7f-5p
- hsa-miR-324-5p
- hsa-miR-215-5p
- hsa-miR-192-5p
- hsa-miR-424-5p
- hsa-miR-98-5p
- hsa-miR-92a-3p
- hsa-miR-26b-5p
- hsa-miR-1226-3p
- hsa-miR-25-3p
